Organism: Arabidopsis thaliana
Source: Gene Ontology annotations
Aspect: biological process
Evidence codes: IBA biological aspect of ancestor; IEA electronic annotation; IMP mutant phenotype

Genes annotated directly (21):
- AT2G22660 (DNA-binding protein, putative (duplicated DUF1399)): involved in, IMP
- ARR11 (response regulator 11): acts upstream of or within, IMP PMID:29852537
- PMI1 (plastid movement impaired1): involved in, IMP PMID:25154696
- SIZ1 (DNA-binding protein with MIZ/SP-RING zinc finger, PHD-finger and SAP domain-containing protein): acts upstream of or within, IMP PMID:19276109
- ARCK1 (Protein kinase superfamily protein): involved in, IMP PMID:22225700
- GLYI4 (Lactoylglutathione lyase / glyoxalase I family protein): acts upstream of or within, IMP PMID:29852537
- GPCR (G protein coupled receptor): acts upstream of or within, IMP PMID:17347412 | involved in, IBA
- JMJD5 (2-oxoglutarate (2OG) and Fe(II)-dependent oxygenase superfamily protein): involved in, IMP PMID:33324437
- AT4G35987 (S-adenosyl-L-methionine-dependent methyltransferases superfamily protein): involved in, IMP PMID:24285794
- MYB96 (myb domain protein 96): involved in, IMP PMID:19625633
- AT4G16830 (Hyaluronan / mRNA binding family): involved in, IMP PMID:25783413
- AT4G33780 (ATP phosphoribosyltransferase regulatory subunit): involved in, IEA
- OCP3 (overexpressor of cationic peroxidase 3): involved in, IMP PMID:21564353
- AT5G08520 (Duplicated homeodomain-like superfamily protein): involved in, IMP PMID:26243618
- ABO1 (IKI3 family protein): involved in, IMP PMID:16943431
- HY5 (Basic-leucine zipper (bZIP) transcription factor family protein): involved in, IMP PMID:26474641
- AT1G16310 (Cation efflux family protein): acts upstream of or within, IMP PMID:29852537
- SHW1 (short hypocotyl in white light1): involved in, IMP PMID:19704523; IMP PMID:26474641; IEA; IBA
- ABI1 (Protein phosphatase 2C family protein): acts upstream of or within, IMP PMID:18298671
- PUB18 (plant U-box 18): involved in, IMP PMID:27956469
- AT3G45880 (2-oxoglutarate (2OG) and Fe(II)-dependent oxygenase superfamily protein): involved in, IMP PMID:33324437

Genes annotated directly: involved in, IBA (6):
AT1G25550 AT1G68670 AT3G25790 GCL1 GCL2 HRS1

Shown not to apply (1):
- EXO70B2 (exocyst subunit exo70 family protein B2): involved in, IMP PMID:27956469

Further genes annotated to more specific terms (119):
ABI2, ABR1, AIP2, AIRP1, AIRP2, ASG2, AT1G12490, AT1G18470, AT1G20110, AT1G23140, AT1G48590, AT1G66360, AT1G67800, AT1G67890, AT1G70790, AT1G70810, AT1G73580, AT2G01540, AT2G15300, AT2G24480, AT2G25760, AT2G26130, AT3G03940, AT3G17410, AT3G26000,
AT4G34220, AT5G01860, AT5G05120, AT5G10970, AT5G11310, AT5G18190, AT5G22090, AT5G27880, AT5G37740, AT5G41560, AT5G43410, AT5G47710, AT5G49470, AT5G54340, AT5G54350, AT5G54360, AT5G58950, AT5G66070, ATAF1, ATSTE14B, BGLU18, C2, CBP60G, CDPK2, CIP1,
CIPK15, CPK4, CPL3, CPN20, DOR, DWA1, DWA2, EDR1, EHB1, EIN2, ERA1, ESE1, EXO70B1, FER, FLDH, FTA, FUS3, GCR1, GHR1, GP ALPHA 1, HAI1, HAI2, HAI3, HB6, HDA15,
HHP1, HK5, IOS1, KEG, KIN10, KNU, LATE, LYK3, MAPKKK18, MYB101, MYB33, NAC096, OST1, PGGT-I, PKL, PKT3, PLDALPHA1, PLDDELTA, PP2A-2, PP2CA, RAC10, RAS1, RCAR3, RCN1, RGLG1,
RHA2A, RHA2B, ROP10, RUG3, SDIR1, STE14A, TMAC2, TTL1, TTL2, YAK1, YY1, ZFP1, ZFP2, ZFP3, ZFP4, ZFP6, ZFP7, ZFP8, ZW2

GO term: regulation of abscisic acid-activated signaling pathway
Any process that modulates the frequency, rate or extent of abscisic acid (ABA) signaling.
Identifier: GO:0009787
Synonyms: regulation of abscisic acid mediated signalling
Parent terms: is a regulation of signal transduction; is a regulation of cellular response to alcohol
Regulates: regulates abscisic acid-activated signaling pathway
Child terms with annotated genes: negative regulation of abscisic acid-activated signaling pathway (68); positive regulation of abscisic acid-activated signaling pathway (54)
